Organism: Homo sapiens
Source: singleCellBase
Tissue: Skin

Markers, PMID 30388455 (3):
CD24 PTPRC GYPA

Markers, PMID 32327715 (3):
- HBA2 (hemoglobin subunit alpha 2)
- HBA1 (hemoglobin subunit alpha 1)
- HBB (hemoglobin subunit beta)

Cell type: Erythrocytes, Skin
Papers: A Cancer Cell Program Promotes T Cell Exclusion and Resistance to Checkpoint Blockade | Single-cell transcriptomes of the human skin reveal age-related loss of fibroblast priming
